Gene list: regulation of heart contraction (GO:0008016)
Species: Drosophila melanogaster
Database: FlyEnrichr library GO Biological Process GeneRIF Predicted zscore
Set type: genes predicted for the term from their co-expression with genes already linked to it

Genes (90):
- eIF3e (eukaryotic translation initiation factor 3 subunit e)
- mTTF (mitochondrial transcription termination factor)
- Atg9 (Autophagy-related 9)
- Prp19 (Pre-RNA processing factor 19)
- mtTFB2 (mitochondrial transcription factor B2)
- Hel25E (Helicase at 25E)
- thoc5 (thoc5)
- Cbp80 (cap binding protein 80)
- Idgf4 (Imaginal disc growth factor 4)
- Gen (XPG-like endonuclease)
- CSN3 (COP9 signalosome subunit 3)
- Kap-alpha3 (karyopherin alpha3)
- Grip75 (Grip75)
- Scsalpha1 (Succinyl-coenzyme A synthetase alpha subunit 1)
- tgo (tango)
- mio (missing oocyte)
- Act88F (Actin 88F)
- Rcc1 (Regulator of chromosome condensation 1)
- MRG15 (MORF-related gene 15)
- O-fut1 (O-fucosyltransferase 1)
- up (upheld)
- Caf1-55 (Chromatin assembly factor 1, p55 subunit)
- Kdm4A (Lysine demethylase 4A)
- tld (tolloid)
- Nrt (Neurotactin)
- wupA (wings up A)
- gammaTub23C (gamma-Tubulin at 23C)
- borr (borealin-related)
- Uba2 (Ubiquitin-like activating enzyme 2)
- Bub3 (Bub3)
- csul (capsuleen)
- Drice (Death related ICE-like caspase)
- Actn (alpha actinin)
- SCOT (Succinyl-CoA:3-ketoacid CoA transferase)
- twi (twist)
- hpo (hippo)
- egg (eggless)
- GluRIIA (Glutamate receptor IIA)
- dan (distal antenna)
- Panx (Panoramix)
- Fpps (Farnesyl pyrophosphate synthase)
- fu (fused)
- CSN6 (COP9 signalosome subunit 6)
- Snr1 (Snf5-related 1)
- Tm1 (Tropomyosin 1)
- glo (glorund)
- pbl (pebble)
- Gcn5 (Gcn5 acetyltransferase)
- Septin5 (Septin 5)
- ash2 (absent, small, or homeotic discs 2)
- Su(var)3-9 (Suppressor of variegation 3-9)
- Ref1 (RNA and export factor binding protein 1)
- HnRNP-K (Heterogeneous nuclear ribonucleoprotein K)
- fln (flightin)
- Ctps (CTP synthase)
- Catsup (Catecholamines up)
- Rcd5 (Reduction in Cnn dots 5)
- Vps35 (Vacuolar protein sorting 35)
- Stim (Stromal interaction molecule)
- grau (grauzone)
- danr (distal antenna-related)
- modSP (modular serine protease)
- Lac (Lachesin)
- cact (cactus)
- Cul1 (Cullin 1)
- ea (easter)
- Su(fu) (Suppressor of fused)
- JMJD6 (Jumonji domain containing 6)
- Aps (Aps pyrophosphatase)
- Mtpalpha (Mitochondrial trifunctional protein alpha subunit)
- pea (peanuts)
- wls (wntless)
- atms (antimeros)
- Pax (Paxillin)
- M1BP (Motif 1 Binding Protein)
- neur (neuralized)
- Spt6 (Spt6)
- smo (smoothened)
- Doc1 (Dorsocross1)
- Idgf6 (Imaginal disc growth factor 6)
- kuk (kugelkern)
- CSN1b (COP9 signalosome subunit 1b)
- sals (sarcomere length short)
- Cdc6 (Cell division cycle 6)
- spo (spook)
- DNaseII (Deoxyribonuclease II)
- cN-IIIB (cytosolic 5'-nucleotidase IIIB)
- HDAC3 (Histone deacetylase 3)
- Doc2 (Dorsocross2)
- Prx3 (Peroxiredoxin 3)
